Asthma
Homo sapiens, Harmonizome dataset CTD Gene-Disease Associations

A chronic respiratory disease manifested as difficulty breathing due to the narrowing of bronchial passageways.. Tendency of the smooth muscle of the tracheobronchial tree to contract more intensely in response to a given stimulus than it does in the response seen in normal individuals. This condition is present in virtually all symptomatic patients with asthma. The most prominent manifestation of this smooth muscle contraction is a decrease in airway caliber that can be readily measured in the pulmonary function laboratory.|A form of bronchial disorder with three distinct components: airway hyper-responsiveness (RESPIRATORY HYPERSENSITIVITY), airway INFLAMMATION, and intermittent AIRWAY OBSTRUCTION. It is characterized by spasmodic contraction of airway smooth muscle, WHEEZING, and dyspnea (DYSPNEA, PAROXYSMAL).|A bronchial disease that is characterized by chronic inflammation and narrowing of the airways, which is caused by a combination of environmental and genetic factors resulting in recurring periods of wheezing (a whistling sound while breathing), chest tightness, shortness of breath, mucus production and coughing. The symptoms appear due to a variety of triggers such as allergens, irritants, respiratory infections, weather changes, excercise, stress, reflux disease, medications, foods and emotional anxiety. (Experimental Factor Ontology, EFO_0000270)

Link: http://ctdbase.org/detail.go?type=disease&acc=MESH:D001249
Set type: disease
Association: gene-disease associations by manual literature curation
Measurement: association by literature curation

Genes (1154):
GSDMB, HLA-DQB1, PLA2G7, ADCY2, BCL2, HLA-G, HSD11B2, HNMT, HLA-DQA1, MUC7, IL1B, IL13, CCL11, KIF3A, IL33R, ARG1, ARG2, DNMT1, CDHR3, TSLP, TNF, CTNNA3, EDN1, PLAU, PYHIN1,
KRT19, SCGB1A1, HMOX1, IL12B, TIMP3, MMP9, NOS2, ALDH2, PARP1, GSTP1, MMP10, IL33, DNAH5, ICAM1, AREG, ORMDL3, RNASE3, NPY, VEGFA, OVAAL, RAD50, HLA-DRB1, NQO1, CAT, TGFB1,
HLA-DPB1, TNC, NPSR1, BGLAP, CCL2, CCL5, GSTM1, ADRB2, SCGB3A2, CD14, ADCYAP1R1, TBX21, PTEN, WDR36, CXCL14, IL4, IL5, IFNL3, PPP2CA, IL1RN, MYB, ALOX5, TRPA1, SPRR2B, PHF11,
PDE4B, PDE4D, IL6, IFNG, IL10, CXCL8, MAPK1, MPO, MAPK3, CSF2, PTGS2, CCL3, FOS, CASP3, VCAM1, IL2, MYC, CYP1B1, NFKBIA, SPP1, CYP1A1, ALB, ABCB1, PTGS1, RELA,
PPARG, JUN, IL1A, CXCL2, CXCL10, NOS3, TP53, MUC5AC, EGR1, BAX, SOD2, ADM, NFKB1, SOD1, NR3C1, SELP, FAS, CXCL1, FN1, EGFR, CYP1A2, CDKN1A, CCN2, ACHE, PLA2G4A,
CYP3A4, PCNA, CCND1, CD44, ODC1, DUSP1, COL1A1, BDNF, IL18, TLR4, DDIT3, CLU, HMGCS1, MMP2, CYP2E1, CRP, TIMP1, AR, MGST1, CXCL5, GSR, EDNRB, AKT1, ACTA2, FGF2,
AHR, IGFBP3, ESR1, CCL4, LEP, PPARGC1A, PRKCA, CAV1, RB1, OLR1, TLR2, SLC22A3, ABCG2, NGF, HSPA1A, MMP1, CASP9, AGT, PPP1R15A, S100A9, PLAT, CDKN1B, GPX1, POMC, CCL20,
SELE, NFE2L2, MCL1, GCLM, ABCA1, ATF3, TNFRSF1A, MAPK14, GSTT1, PPARA, GCLC, HSPA8, FOSL1, ITGAM, CREB1, CXCL9, H2AX, CASP1, CCL7, EPX, SOCS3, REN, SELL, NR4A1, SLC22A2,
TFRC, CEBPD, GCG, FOXO1, EFNB2, HGF, CD4, CASP8, RHOA, IL3, ADRB1, PMAIP1, FCER1G, TAC1, CDH1, DUSP5, CYP2C9, MMP3, STAT3, THBD, IL1R2, ITGB2, SQSTM1, PER2, CXCL12,
G6PD, HSPA5, PDCD4, LTF, CD86, STAT1, CD22, HSPA1B, CEBPB, NR1I2, HSPD1, F3, BIRC3, S100A4, CCNF, STAR, OGG1, CD40, LIF, KLF4, GSN, CTSB, CASP6, TSC22D3, ITGB1,
CLK1, GADD45A, H4C16, IRF6, TNFSF10, THBS1, SCARB1, UBE2C, MCM2, ABCC1, CKS1B, SFTPB, ADRB3, TGM2, HSP90AB1, CTSD, BMAL1, CCNE1, CFTR, BCL2L11, SLC7A11, INHBA, HSP90AA1, CYP3A5, IER3,
TK1, GATA3, CCNA2, ANXA1, AQP3, NFIL3, GJA1, CTNNB1, IL6ST, BUB1, CYP2C8, ALPL, MT1A, NDRG1, FABP5, APP, MT2A, CASP7, DUSP4, CDKN2B, SNCA, SERPINB2, MMP13, SERPINE1, TTR,
HBEGF, HIF1A, CDKN3, CCNG2, HSF1, IL12A, CAMK4, NFKBIZ, ENC1, LCN2, PRMT1, SRC, GSTM3, ATF4, FKBP4, HSPB1, CCL17, CYSLTR1, INS, PKM, S100A8, PRKCB, FSHB, ELF3, C3,
ANXA2, TLR3, EFNA1, ARNT, NOX4, CYBB, DNAJB9, MAPK8, CPS1, LTC4S, PRDX6, MSMO1, YPEL2, IGF1, CAVIN2, SULT1A1, FABP1, PTPRG, GDF15, PECAM1, EGF, GGT1, COL1A2, GSK3B, APOE,
CSF2RB, CRH, DNMT3B, IGF2, CSF3, XDH, CCNB2, DKK1, FOSB, FKBP5, ABCC4, HRAS, TRIP13, COL3A1, TYMS, GPX3, BIRC5, TSC22D2, THY1, MUC1, BAK1, GPRC5A, IL1R1, EGR2, IRF1,
GCNT2, LY96, CX3CL1, PHLDA2, KLHL24, PBX1, NUPR1, MCM5, CEACAM1, LDLR, JUND, IFIT3, TH, PLAUR, CALCA, CALR, GPAT3, RAMP2, MAFF, TGIF1, POLR1B, RGS2, TNFAIP3, MICA, IGFBP2,
UGT1A6, RAD51, PER1, LBP, LCAT, ABCC2, CDKN2A, TF, KPNA2, ISG15, SMAD3, CDC20, HMGB2, CCR2, SAA3P, CYP2S1, JUNB, EIF5, CYP19A1, GAPDH, KIF20B, TNFRSF1B, SESN1, ERRFI1, TOP2A,
AKR1C3, RPS6KB1, TGFA, NFKB2, CHAC1, ABCC3, CYCS, CCR5, FTH1, FGA, PLK4, UGCG, HPGD, MCM6, TXN, CP, GRK3, AURKA, SLC40A1, EIF2AK3, BCL6, ASS1, TIPARP, ANGPTL4, IRS1,
AHCY, BCHE, GFAP, PHLDA1, DNAJA4, IFNB1, CCND3, TNFRSF12A, F2, F2R, BCL2L1, FPR1, PTPRC, CLEC7A, TGFB2, TGM1, GYPC, BLNK, CKS2, IL17A, STAT6, PPAT, SERTAD1, CD47, DNMT3A,
CDK4, SGK1, IGFBP5, BCL3, NR2F2, MCM4, NCF2, CSF1, PPBP, IKBKB, PCK1, CXCR4, BAG3, PSAT1, PTP4A1, MT-CO1, TNFRSF9, CCNB1, ATOSA, RHOU, FCGR2A, DNAJB4, RASD1, PIK3R1, PLD1,
FST, CCL19, DUSP8, PDGFRB, COL2A1, PF4, DNAJA1, DBP, CH25H, TGFBR2, CYP17A1, ATP2A2, BNIP3, CDCA3, ANPEP, ATM, LAPTM5, ANXA3, MAPK9, ETS2, PRKCE, KLF9, ATP1A1, PENK, AQP4,
CSF3R, EPO, GPX2, ITGAX, H19, MAP3K6, BMPR2, RARA, BBC3, HDAC1, NEFH, HNF4A, BRAF, KRT18, SHMT1, IL2RB, EIF4G1, BTG1, HES1, BHLHE40, ATP5F1A, ALOX5AP, ASPM, FLRT2, SERPINA3,
ANXA5, TP53INP1, SFTPC, F8, NPPA, PRC1, CDK2, HSPA4, SCD, FASLG, GADD45B, CCT2, B2M, HRH1, SST, FCGR2B, SMC4, CFLAR, ACTG1, IFIT1, CDC42EP3, PKIB, PMS1, RRM2, ASPH,
GPAM, PTGDS, SLC22A1, KRT8, FBXO32, MELK, UGT1A1, SLC5A1, GALK1, KLF13, FCER2, CYP4F3, ADIPOQ, PFKFB3, NFATC1, MBP, DNAJB1, SERPINB1, UHRF1, MDM2, GCH1, MMP14, HSD3B1, INSIG1, FOXP1,
TOB1, C5, SPHK1, UCP1, HSPA6, BDKRB2, BRCA1, GUCY1B1, MME, VEGFC, SLC16A3, COMT, PGR, CTSL, SLC18A2, CD68, TPM3, ABCC5, ALDOC, SMAD1, LPL, ACTG2, SLC22A6, MYO6, MTPN,
ABL1, CDC25A, SLC20A1, FOSL2, FDFT1, NCOA3, GSTM2, LHB, PRDX2, CPE, BDKRB1, LOX, TGFBR1, SAT1, IL4R, MARCKSL1, GPER1, TNFSF9, RARB, AKR1C2, GSTO1, NUSAP1, CREBBP, MAP2K1, ADH1A,
TFPI2, DUSP10, IL7R, EHMT2, SLC25A37, BID, BTG2, RND1, SLC22A4, PDK1, MAP2K6, CDKN2C, MT3, LTA4H, SLC22A9, CCR3, KCNK1, TCF3, TJP2, SDCBP, JAK1, ACTB, ID2, H1-2, RFC3,
NEDD4L, GPT, FABP3, IL24, HSPA1L, ALDH1A3, SLPI, RGCC, LRRFIP1, SCPEP1, GSTA2, CYP11A1, FGF1, NR1I3, CDCA8, LDHA, RUNX2, TNFAIP6, DDIT4, IGF1R, CSF1R, VLDLR, DHCR24, TIMP2, SDS,
PMEPA1, FIGNL1, UNG, SYK, YWHAE, TRIB1, TMC5, APAF1, MET, EPHX2, WNT5A, MYH6, S100A6, TNFRSF10B, ACTN2, GLIPR1, BCL2L13, RAC1, RERG, SMAD2, CD80, CXCR2, F7, GAD1, DUSP6,
BASP1, CDCA7, PLA1A, NAB2, ELAVL1, DUSP2, RGS16, AKAP12, HELLS, CKM, CASP8AP2, G0S2, IL2RA, PLIN2, HOXB4, ULBP2, MTHFD2, XIAP, RACGAP1, RPSA, KEAP1, DDB2, MMP8, KAT2B, GINS1,
CCNL1, NAT1, SPTBN1, PDGFRA, MR1, PXDN, BORA, DSG2, NT5DC2, CHI3L1, MRAS, PTGR1, IFRD1, ITPR1, PIR, DHRS3, AOX1, LGALS1, SRXN1, ATOH8, SPON1, PDLIM1, H2AC6, VDAC2, CFD,
FBN1, ACP5, LTA, RPL21, LMNA, ADAMTS4, RGS4, CD74, RAF1, ACADM, SLCO2A1, TRAF6, CEP55, FANCD2, PTAFR, LAMC1, EIF4A2, HPSE, CDH2, EEF2, VWF, TCF4, RAPGEF2, SCLY, CKAP2L,
TRA2B, DEDD2, ADORA3, SERPINB5, BAMBI, NOCT, IRF9, GAS1, TPT1, PGK1, GSAP, CXCL3, AURKB, PTTG1, TPD52L1, IHH, MYLIP, CSRP3, LAMA5, STIP1, RELB, KIF2C, EPHA4, SMTN, FGFR1,
MAOA, CYP2B6, CFB, SLC16A1, CASP4, DYNLL1, JUP, IFIT2, ZBTB16, CENPF, INPP1, TUBA8, KCNK5, DEPDC1B, PSME3, CDV3, PTGIS, IGFBP7, CCL22, AK2, PDE4DIP, BACH1, NCF1, POLD1, KLF5,
ADAMTS1, CRYAB, NQO2, P4HA1, SYT1, AARS1, CSRNP1, MT1X, PRDM2, G2E3, PLPP2, AKT2, INPP4A, TMPO, SQLE, DHFR, ENO1, SFRP1, ARRB2, NPR3, CCND2, MKI67, ADAM19, CPN1, MAP7,
CXXC5, CCN4, NRN1, GPNMB, EP300, TRIB3, GADD45G, AOC1, TJP1, IER2, TMEM97, IL7, TGFBI, KRAS, PRL, CYSLTR2, MPHOSPH9, MANSC1, PPP1R14A, EIF3C, DHRS9, MGMT, PRICKLE1, CD93, FRMD4A,
EPHA2, MSR1, COL5A2, TCP1, PGF, NR1D1, IRS2, LDHB, COL4A1, SOCS2, CD36, CALM1, CLDN1, FOXA2, APCS, HCP5, RAB27B, CSTA, GALM, HMGN2, RHOBTB1, LGALS3, RPS6, APOA1, PON1,
EEF1A1, PHGDH, GRN, SLC30A1, GJB1, TXNRD1, HADH, PSMB4, CYP2D6, NCAPG, MALAT1, PTGER2, EPHX1, CASP2, BAD, TBC1D15, EYA3, MICB, MYEF2, SEMA3E, CYP2C19, CDC42, PMP22, VDAC1, PDE4A,
CENPU, MYL1, LATS2, PIGR, GABARAPL1, ITPR2, HIVEP2, EBP, AHRR, ALDH1B1, GEM, CD69, SLC39A8, S100P, SCNN1A, CD38, PDGFB, ALDH3A1, BRCA2, UCP2, CYP51A1, DPP4, NFIA, ITGA1, CD53,
UBE2L3, PLXNA2, ATXN3, SLC26A4, ADAMTS5, MBD1, RUNDC3B, STK24, ST6GALNAC5, VIM, ATP1B1, ITGA2, GLUL, MFGE8, TACC3, NOL3, ADAMTS8, MYH7, PIM1, KCNA5, CD28, EXOSC2, SPTLC2, DLGAP5, MXD1,
BMP6, MIR21, FADD, ADRA1B, MGLL, TNFRSF11B, AIFM1, AKR1C1, EEF1A2, FGG, CD52, ECM1, CLCA1, CDK5R1, ETV4, KIF20A, PKP2, APOD, ECE1, HMOX2, SREBF1, ARRDC3, TSPO, PRKCD, CENPE,
EIF5A, ID3, SULF1, PDCD5, FZD4, ARRB1, UBE2B, KLKB1, CCT6A, RSRP1, GHR, RAB24, ERBIN, ARID4A, MLLT10, ICOSLG, RRAD, MCM10, HCK, MMD, NABP1, PLPP1, MEOX2, PPIA, MAT2A,
BIK, CENPA, CCR1, NPPB, CCNG1, TLCD4, FGB, CSRNP2, CNKSR3, HSD3B2, NTRK2, RMND5A, GSTA4, FHL1, PRDX1, MAP2K2, ECT2, LEF1, HFE, PRIM2, ATAD2, HDAC4, RAPGEF4, LAMP3, RARRES1,
TRAF4, TCF7L2, BMF, DLC1, CDK1, SLC1A2, GH1, ID1, ACSL1, SDC2, SELENOP, GNE, TMT1A, MTHFD1, MSX1, GDF10, GZMA, PTPRCAP, PURB, GALNT15, SOX5, KIFAP3, FEN1, ATF2, CDC6,
ALDOA, OCLN, ITGA3, PTPRK, CLDN7, RORA, POU5F1, SDC1, MEF2C, SLC2A5, GSTA1, KDR, CITED2, UGT1A8, KLF3, FNIP1, GIT2, SIRT1, ITGA5, TAP1, PPP3CA, CCNA1, RND3, SLC27A2, ETS1,
IRF7, CAPN1, IFI27, CCL8, SLC10A1, PROS1, NRIP1, NREP, CSTB, RNASE2, LIMD1, RASL10A, CHEK2, DCT, NFKBIE, H2BC21, IFITM3, WDR12, BAZ2B, MIR122, ITGA6, DMD, KIF23, KITLG, MAF,
SFPQ, NOTCH1, HSPE1, MAP1LC3B
